GO term: temperature homeostasis
Species: Escherichia coli K-12
Database: Gene Ontology annotations
Description: A homeostatic process in which an organism modulates its internal body temperature.
Identifier: GO:0001659
Synonyms: thermoregulation
Parent terms: is a multicellular organismal-level homeostasis
Aspect: biological process
Evidence codes: IDA direct assay

Genes annotated directly (1):
- yhiM (inner membrane protein YhiM): involved in, IDA PMID:18174134
